Organism: Mus musculus
Source: miEAA, GO Annotations indirect mature

microRNAs (89):
- mmu-let-7b-5p
- mmu-miR-10a-5p
- mmu-miR-10b-5p
- mmu-miR-1187
- mmu-miR-1192
- mmu-miR-1195
- mmu-miR-1198-5p
- mmu-miR-1199-5p
- mmu-miR-124-3p
- mmu-miR-129-5p
- mmu-miR-134-5p
- mmu-miR-136-5p
- mmu-miR-139-5p
- mmu-miR-149-5p
- mmu-miR-15a-5p
- mmu-miR-17-5p
- mmu-miR-181a-5p
- mmu-miR-1896
- mmu-miR-190a-5p
- mmu-miR-1912-3p
- mmu-miR-1933-5p
- mmu-miR-1971
- mmu-miR-1981-5p
- mmu-miR-19b-3p
- mmu-miR-216b-5p
- mmu-miR-24-3p
- mmu-miR-26a-5p
- mmu-miR-296-3p
- mmu-miR-297a-5p
- mmu-miR-297b-5p
- mmu-miR-297c-5p
- mmu-miR-298-5p
- mmu-miR-3059-5p
- mmu-miR-3082-5p
- mmu-miR-3087-3p
- mmu-miR-3089-5p
- mmu-miR-30e-5p
- mmu-miR-3100-3p
- mmu-miR-3110-5p
- mmu-miR-324-3p
- mmu-miR-329-3p
- mmu-miR-339-5p
- mmu-miR-3470b
- mmu-miR-3471
- mmu-miR-34b-5p
- mmu-miR-362-3p
- mmu-miR-363-5p
- mmu-miR-425-5p
- mmu-miR-431-5p
- mmu-miR-451a
- mmu-miR-466a-5p
- mmu-miR-466d-5p
- mmu-miR-466e-5p
- mmu-miR-466f
- mmu-miR-466f-3p
- mmu-miR-466i-3p
- mmu-miR-466i-5p
- mmu-miR-466k
- mmu-miR-466l-5p
- mmu-miR-466m-3p
- mmu-miR-466o-3p
- mmu-miR-466p-5p
- mmu-miR-467f
- mmu-miR-495-3p
- mmu-miR-504-5p
- mmu-miR-5101
- mmu-miR-511-3p
- mmu-miR-5113
- mmu-miR-5125
- mmu-miR-5135
- mmu-miR-541-5p
- mmu-miR-542-3p
- mmu-miR-665-3p
- mmu-miR-669b-5p
- mmu-miR-669c-5p
- mmu-miR-669e-5p
- mmu-miR-669f-3p
- mmu-miR-669o-5p
- mmu-miR-693-5p
- mmu-miR-694
- mmu-miR-706
- mmu-miR-709
- mmu-miR-742-3p
- mmu-miR-743a-3p
- mmu-miR-743b-3p
- mmu-miR-759
- mmu-miR-7b-5p
- mmu-miR-876-5p
- mmu-miR-9-5p

microRNA set: heterotrimeric G-protein complex (GO:0005834)
